Organism: Rattus norvegicus
Source: Gene Ontology annotations
Aspect: biological process
Evidence codes: IDA direct assay; IEA electronic annotation; ISO sequence orthology

Genes annotated directly (5):
- Lipc (lipase C, hepatic type): involved in, IDA PMID:9685400
- Lrp1 (LDL receptor related protein 1): involved in, ISO
- Lrat (lecithin retinol acyltransferase): acts upstream of or within, ISO
- Pla2g7 (phospholipase A2 group VII): involved in, IEA; ISO
- Gpihbp1 (glycosylphosphatidylinositol anchored high density lipoprotein binding protein 1): involved in, ISO

Further genes annotated to more specific terms (95):
Abca1 Abca12 Abca13 Abca3 Abca5 Abca7 Abca8 Abcb4 Abcg1 Abcg4 Acsl1 Acsl5 Acsl6 Adipoq Anxa2 Apoa1 Apoe Atp8a1 Atp8a2 Avpr1b Bmp6 C1qtnf1 Cav1 Cdc50a Ces1d
Commd1 Crh Cyp19a1 Dab2 Dbi Dennd5b Ecrg4 Edn1 Eepd1 Erfe Fabp3 Faslg Gal Galr1 Ghrl Gps2 Hrh3 Il1a Il1b Il6 Ldlrap1 Lipg Lpcat3 Lpl Map2k6
Mapk9 Mfn2 Mif Mir206 Mpo Myb Nfkb1 Nkx3-1 Nmb Nr1h2 Nr1h3 Ntsr1 Nucb2 Oxt P2rx7 P2ry2 Pitpnm2 Pla2g10 Pla2g3 Pla2g4a Pla2g6 Pla2r1 Pltp Pon1 Pparg
Prap1 Ptch1 Ptges Retn Runx1 Scp2 Sirt1 Spp1 Sstr4 Tac1 Tmf1 Tnf Tnfrsf11a Tnfsf11 Trem2 Triap1 Trpv4 Washc1 Xrcc4 Zdhhc8

GO term: positive regulation of lipid transport
Any process that activates or increases the frequency, rate or extent of the directed movement of lipids into, out of or within a cell, or between cells, by means of some agent such as a transporter or pore.
Identifier: GO:0032370
Synonyms: up regulation of lipid transport; up-regulation of lipid transport; upregulation of lipid transport
Parent terms: is a regulation of lipid transport; is a positive regulation of transport; is a positive regulation of lipid localization
Regulates: positively regulates lipid transport
Child terms with annotated genes: positive regulation of sterol transport (36); positive regulation of intracellular lipid transport (5); positive regulation of acylglycerol transport (4); positive regulation of lipid transport across blood-brain barrier (1); positive regulation of fatty acid transport (27); positive regulation of steroid hormone secretion (17); positive regulation of testosterone secretion (4); positive regulation of phospholipid transport (14)
